GO term: signal release
Species: Sus scrofa
Database: Gene Ontology annotations
Description: The process in which a signal is secreted or discharged into the extracellular medium from a cellular source.
Identifier: GO:0023061
Synonyms: signal secretion
Parent terms: is a secretion by cell; part of cell-cell signaling
Child terms with annotated genes: serotonin secretion (3); renin secretion into blood stream (1); prostaglandin secretion (2); hormone secretion (27); Wnt protein secretion (2); acetylcholine secretion (1); signal release from synapse (45)
Aspect: biological process
Evidence codes: IEA electronic annotation

Genes annotated directly (3):
- ABCA1 (ATP binding cassette subfamily A member 1): involved in, IEA
- ADAM8 (ADAM metallopeptidase domain 8): involved in, IEA
- ADAM17 (ADAM metallopeptidase domain 17): involved in, IEA

Further genes annotated to more specific terms (76):
- ADCYAP1 (adenylate cyclase activating polypeptide 1)
- BEST1 (bestrophin 1)
- CADPS (calcium dependent secretion activator)
- CADPS2 (calcium dependent secretion activator 2)
- CPLX1 (complexin 1)
- CPLX2 (complexin 2)
- CPLX3 (complexin 3)
- CPLX4 (complexin 4)
- DOC2A (double C2 domain alpha)
- DOC2B (double C2 domain beta)
- DOC2G (double C2 domain gamma)
- EDN1 (endothelin 1)
- EDNRB (endothelin receptor type B)
- EFR3A (EFR3 homolog A)
- EXOC3L1 (exocyst complex component 3 like 1)
- FAM3B (FAM3 metabolism regulating signaling molecule B)
- FCER1G (Fc epsilon receptor Ig)
- FOXD1 (forkhead box D1)
- FSHB (follicle stimulating hormone subunit beta)
- FSHR (follicle stimulating hormone receptor)
- HNF1A (HNF1 homeobox A)
- HNF1B (HNF1 homeobox B)
- INHBA (inhibin subunit beta A)
- KCNQ1 (potassium voltage-gated channel subfamily Q member 1)
- LEP (leptin)
- LIN7A (lin-7 homolog A, crumbs cell polarity complex component)
- LIN7B (lin-7 homolog B, crumbs cell polarity complex component)
- LIN7C (lin-7 homolog C, crumbs cell polarity complex component)
- MAFA (MAF bZIP transcription factor A)
- NAPA (NSF attachment protein alpha)
- NIBAN2 (niban apoptosis regulator 2)
- NOS2 (nitric oxide synthase 2)
- OTOF (otoferlin)
- PDZD11 (PDZ domain containing 11)
- POMC (proopiomelanocortin)
- PORCN (porcupine O-acyltransferase)
- PRRT2 (proline rich transmembrane protein 2)
- PTPRN (protein tyrosine phosphatase receptor type N)
- PTPRN2 (protein tyrosine phosphatase receptor type N2)
- RAB11FIP2 (RAB11 family interacting protein 2)
- RAB1A (RAB1A, member RAS oncogene family)
- RAB3A (RAB3A, member RAS oncogene family)
- RIMS1 (regulating synaptic membrane exocytosis 1)
- RIMS3 (regulating synaptic membrane exocytosis 3)
- RPH3A (rabphilin 3A)
- SLC18A2 (solute carrier family 18 member A2)
- SLC30A8 (solute carrier family 30 member 8)
- SLC44A4 (solute carrier family 44 member 4)
- SNAP23 (synaptosome associated protein 23)
- SNAP25 (synaptosome associated protein 25)
- SNAP29 (synaptosome associated protein 29)
- SNAPIN (SNAP associated protein)
- SNCA (synuclein alpha)
- SNX19 (sorting nexin 19)
- STX11 (syntaxin 11)
- STX2 (syntaxin 2)
- STXBP1 (syntaxin binding protein 1)
- STXBP2 (syntaxin binding protein 2)
- STXBP3 (syntaxin binding protein 3)
- SV2A (synaptic vesicle glycoprotein 2A)
- SYK (spleen associated tyrosine kinase)
- SYN1 (synapsin I)
- SYN2 (synapsin II)
- SYN3 (synapsin III)
- SYT1 (synaptotagmin 1)
- SYT13 (synaptotagmin 13)
- SYT2 (synaptotagmin 2)
- SYT4 (synaptotagmin 4)
- SYT5 (synaptotagmin 5)
- SYT8 (synaptotagmin 8)
- SYT9 (synaptotagmin 9)
- UNC13A (unc-13 homolog A)
- UNC13C (unc-13 homolog C)
- VIP (vasoactive intestinal peptide)
- WLS (Wnt ligand secretion mediator)
- WNK4 (WNK lysine deficient protein kinase 4)
